GOBP_TERMINATION_OF_RNA_POLYMERASE_II_TRANSCRIPTION_POLY_A_COUPLED
Homo sapiens, MSigDB 2026.2.Hs, GO biological process

termination of RNA polymerase II transcription, poly(A)-coupled

Exact source: GO:0030846

Members (7):
- PCF11 (PCF11 cleavage and polyadenylation factor subunit)
- PPP1CA (protein phosphatase 1 catalytic subunit alpha)
- PPP1R10 (protein phosphatase 1 regulatory subunit 10)
- PRR3 (proline rich 3)
- SCAF4 (SR-related CTD associated factor 4)
- SCAF8 (SR-related CTD associated factor 8)
- SETX (senataxin)
